Compound: Sucralose
Species: Homo sapiens
Database: DSigDB
Evidence: text mining of abstracts

Genes named with it (5):
- GCG (glucagon): PMID 23359361, 23359361, 20420761, 20420761, 22410815, 22410815
- INS (insulin): PMID 21245879, 22669246, 24219506, 23633524, 23689036, 22153513
- SLC5A1 (solute carrier family 5 member 1): PMID 23689036, 23689036, 22158727, 24413440, 24413440
- TAS1R3 (taste 1 receptor member 3): PMID 21329673, 20926763, 22450161, 23370115, 21245879, 22669246
- TNFRSF14 (TNF receptor superfamily member 14): PMID 20926763, 22450161, 21245879, 22669246, 23336004
